# EGFR transactivation by gastrin

Organism: Homo sapiens
Source: Enrichr library BioPlanet 2019
Set type: genes taking part in a curated pathway
Resource: https://tripod.nih.gov/bioplanet/

Genes (9):
- HRAS (HRas proto-oncogene, GTPase)
- SOS1 (SOS Ras/Rac guanine nucleotide exchange factor 1)
- MMP3 (matrix metallopeptidase 3)
- HBEGF (heparin binding EGF like growth factor)
- GRB2 (growth factor receptor bound protein 2)
- PRKCA (protein kinase C alpha)
- NRAS (NRAS proto-oncogene, GTPase)
- EGFR (epidermal growth factor receptor)
- KRAS (KRas proto-oncogene, GTPase)
